Disease: autosomal recessive nonsyndromic deafness 25
Species: Mus musculus
Database: Alliance of Genome Resources disease annotations
Description: An autosomal recessive nonsyndromic deafness that is characterized by prelingual onset with moderate to profound, progressive hearing loss and has material basis in mutation in the GRXCR1 gene on chromosome 4p13.
Identifier: DOID:0110483
Synonyms: autosomal recessive deafness 25; AUTOSOMAL RECESSIVE NONSYNDROMIC HEARING LOSS 25; DFNB25
Parent terms: is a autosomal recessive nonsyndromic deafness
Evidence codes: IEA electronic annotation

Associated genes (1):
- Grxcr1 (glutaredoxin, cysteine rich 1): implicated via orthology, IEA based on GRXCR1 (Hsa)
